GO0003151 outflow tract morphogenesis
Homo sapiens, miEAA, miRWalk GO mature

microRNAs (96):
hsa-let-7a-5p hsa-let-7b-5p hsa-let-7c-5p hsa-let-7d-5p hsa-miR-101-3p hsa-miR-103a-3p hsa-miR-106a-5p hsa-miR-106b-3p hsa-miR-106b-5p hsa-miR-107 hsa-miR-1180-3p hsa-miR-1226-3p hsa-miR-124-3p hsa-miR-125a-5p hsa-miR-126-3p hsa-miR-128-3p hsa-miR-133a-3p hsa-miR-134-5p hsa-miR-138-5p hsa-miR-140-5p hsa-miR-145-5p hsa-miR-147a hsa-miR-148b-3p hsa-miR-149-5p hsa-miR-150-5p
hsa-miR-155-5p hsa-miR-15a-5p hsa-miR-15b-5p hsa-miR-16-5p hsa-miR-17-5p hsa-miR-181a-5p hsa-miR-183-5p hsa-miR-185-5p hsa-miR-18a-3p hsa-miR-18a-5p hsa-miR-192-5p hsa-miR-193b-3p hsa-miR-195-5p hsa-miR-199b-5p hsa-miR-19b-3p hsa-miR-200b-3p hsa-miR-200c-3p hsa-miR-204-5p hsa-miR-205-5p hsa-miR-20a-5p hsa-miR-20b-5p hsa-miR-21-5p hsa-miR-210-3p hsa-miR-215-5p hsa-miR-218-5p
hsa-miR-22-3p hsa-miR-221-3p hsa-miR-222-3p hsa-miR-223-3p hsa-miR-23a-3p hsa-miR-26b-5p hsa-miR-296-3p hsa-miR-29a-3p hsa-miR-29b-3p hsa-miR-29c-3p hsa-miR-302d-3p hsa-miR-30a-5p hsa-miR-30b-5p hsa-miR-324-3p hsa-miR-330-3p hsa-miR-335-5p hsa-miR-339-5p hsa-miR-33a-5p hsa-miR-342-3p hsa-miR-34a-5p hsa-miR-34b-3p hsa-miR-34b-5p hsa-miR-361-5p hsa-miR-372-3p hsa-miR-373-3p
hsa-miR-374b-5p hsa-miR-375-3p hsa-miR-378a-3p hsa-miR-383-5p hsa-miR-421 hsa-miR-424-5p hsa-miR-484 hsa-miR-503-5p hsa-miR-504-5p hsa-miR-519c-3p hsa-miR-520g-3p hsa-miR-520h hsa-miR-524-5p hsa-miR-562 hsa-miR-590-3p hsa-miR-744-5p hsa-miR-9-5p hsa-miR-92a-3p hsa-miR-93-3p hsa-miR-93-5p hsa-miR-98-5p
